PD089392
Homo sapiens, Probes & Drugs

Targets (4):
- KCNH2 (potassium voltage-gated channel subfamily H member 2): biochemical pActivity 4.4
- CYP2D6 (cytochrome P450 family 2 subfamily D member 6 (gene/pseudogene)): biochemical pActivity 4.75
- SLC6A2 (solute carrier family 6 member 2): cellular pActivity 7.01
- SLC6A4 (solute carrier family 6 member 4): cellular pActivity 8.0
